Set: colonocyte
Species: Homo sapiens
Database: Harmonizome dataset TISSUES Text-mining Tissue Protein Expression Evidence Scores
Set type: tissue
Association: protein-tissue associations from automated text-mining of biomedical literature
Measurement: association by text-mining

Genes (217):
SLC16A1, SLC44A4, TFIP11, CYP27B1, PTGS2, CFTR, GPR39, RPS11, MS4A12, VDR, ALPG, ALPL, ALPP, CEACAM6, C1RL, TP53, HIBCH, CASP3, PCNA, APC, GUCY2C, SLC5A8, NTS, NIT2, ST6GAL1,
SI, TJP1, AKT1, DNAH8, NPR1, SLFN12, RPL27A, TACR1, F2RL1, CCND1, PSMD4, EGFR, PSMA5, HIBADH, HDAC9, CA7, MPST, NFKBIA, SRC, CXCL8, CDH1, FFAR2, PCCB, ESR2, CEACAM7,
NRG4, MUC2, PDE5A, SLC39A1, PDZK1, PPP1R15A, TNF, NRAS, PMEPA1, CTNNB1, RXFP4, HEPH, CARD17P, CSN1S1, LYNX1, OCLN, INSL5, AREG, BIRC5, ALPI, DDIT3, SLC26A3, MYC, KRAS, CDX1,
PPARG, PRG1, IER3, CASR, ODC1, GSTM5, RHOU, GLS, RBP2, PPIC, CYP24A1, GSTT2, MCM2, SLC30A5, GSTT2B, CIDEB, CDX2, HRAS, KRT18, PXN, TST, CLPB, ATP1B1, GLS2, PDLIM1,
WNT9A, MIR21, KCNN4, GABPB1, CLDN2, SLC16A4, CALM3, CALM2, CALM1, FOLR1, TLR5, MIR137, SON, CBFA2T3, IL1B, CXCL2, BCL10, MIR17, XRCC5, MCM7, KCNMA1, SLC19A2, CAT, RERE, SLC16A3,
PRKG2, HPGDS, SOD2, SLC5A2, ATP1A4, MSI1, HPGD, ECE1, NPC1, ATP5F1B, CYBRD1, CYLD, AXIN2, GSTM2, CALCOCO2, RDH5, NTSR1, NEK2, MIR96, CRHR2, ARRB1, CD44, MIR183, CLDN3, SLC2A2,
ESR1, DNTT, SLC30A4, CIRBP, ACAT1, MIR214, TGFB1, CDC42, LGR5, NCBP1, FASLG, SLC39A4, PTGES2, OTC, HMX2, TLR10, RAPGEF4, PTEN, CPS1, BIRC2, TFF3, HMGCS1, TAC1, REG1A, ADAM15,
PARP1, MSH2, PTPN2, HMGCS2, CEACAM1, ATP1A1, BIRC3, MTO1, DSP, BCL2L1, HCAR2, ATP2A3, DR1, GADD45A, AQP3, EGR1, DPEP1, PTPN3, SLC2A12, SPSB1, NOD2, JAK2, RIPK2, MPO, PDHX,
CXCL1, HSP90B1, SLC2A5, H4C2, H4C6, H4C15, H4C1, H4C5, H4C4, H4C12, H4C3, H4C11, H4C9, H4C8, H4C14, H4C16, H4C13
